# mannosyl-oligosaccharide mannosidase activity

Organism: Homo sapiens
Source: Harmonizome dataset GO Molecular Function Annotations 2025
Set type: molecular function
Association: gene-molecular function associations from curated gene annotations
Measurement: association by literature curation

Catalysis of the hydrolysis of the terminal alpha-D-mannose residues in oligo-mannose oligosaccharides. (Gene Ontology, GO_0015924)

Genes (7):
- EDEM2 (ER degradation enhancing alpha-mannosidase like protein 2)
- MAN1B1 (mannosidase alpha class 1B member 1)
- MAN1A1 (mannosidase alpha class 1A member 1)
- MAN1C1 (mannosidase alpha class 1C member 1)
- EDEM1 (ER degradation enhancing alpha-mannosidase like protein 1)
- MAN1A2 (mannosidase alpha class 1A member 2)
- EDEM3 (ER degradation enhancing alpha-mannosidase like protein 3)

Link: http://amigo.geneontology.org/amigo/term/GO:0015924
